ethosuximide
Homo sapiens, DSigDB

Evidence: text mining of abstracts

Genes named with it (1):
- CYREN (cell cycle regulator of NHEJ): PMID 22652548, 23235410, 21078584, 24184770, 20869920
